GO term: peptide YY receptor activity
Species: Danio rerio
Database: Gene Ontology annotations
Description: Combining with gut peptide YY to initiate a change in cell activity.
Identifier: GO:0001601
Parent terms: is a neuropeptide Y receptor activity
Aspect: molecular function
Evidence codes: IBA biological aspect of ancestor; IEA electronic annotation

Genes annotated directly (2):
- npy2r (neuropeptide Y receptor Y2): enables, IEA
- npy2rl (neuropeptide Y receptor Y2, like): enables, IBA; IEA
